regulation of triglyceride biosynthetic process
Homo sapiens, miEAA, miRPathDB GO Biological process mature

microRNAs (5):
- hsa-miR-6782-5p
- hsa-miR-152-3p
- hsa-miR-223-3p
- hsa-miR-199a-5p
- hsa-miR-320e
